Phenotype: cell cycle arrest in mitotic G1 phase in response to pheromone without starvation
Species: Schizosaccharomyces pombe
Database: PomBase single-locus phenotype annotations
Description: A cellular process phenotype in which the occurrence of cell cycle arrest in response to a pheromone occurs in G1 phase, but in the absence of starvation (i.e., in nutrient-rich conditions, under which wild-type fission yeast cells do not arrest).
Identifier: FYPO:0007563
Synonyms: cell cycle arrest in mitotic G1 phase in response to pheromone in absence of starvation; pheromone-induced mitotic cell cycle arrest in mitotic G1 phase without starvation
Parent terms: is a abnormal mitotic cell cycle arrest in response to pheromone

Genes whose perturbation gives this phenotype (4):
- rgs1 (G-protein-signaling regulator Rgs1): rgs1delta (deletion, Flow cytometry data) PMID:11554925
- tea1 (cell end marker Tea1): tea1delta (deletion, microscopy) PMID:11950884
- tea2 (kinesin family plus-end directed microtubule motor Tea2): tea2-1 (amino_acid_mutation, Not assayed or wild type, microscopy) PMID:11950884
- tip1 (CLIP170 family protein Tip1): tip1delta (deletion, microscopy) PMID:11950884
